# GO0043116 negative regulation of vascular permeability

Organism: Rattus norvegicus
Source: miEAA, miRWalk GO mature

microRNAs (2):
- rno-miR-124-3p
- rno-miR-18a-5p
